Compound: Repaglinide
Species: Homo sapiens
Database: DSigDB
Evidence: text mining of abstracts

Genes named with it (10):
- CDT1 (chromatin licensing and DNA replication factor 1): PMID 22210483, 23776402, 23776402, 24399740, 24399740, 23179780
- CYGB (cytoglobin): PMID 21368757, 22451699, 23393219, 24399740, 23648783, 23536207
- CYP2C8 (cytochrome P450 family 2 subfamily C member 8): PMID 22472994, 20523106, 21368757, 23307347, 21778352, 23139378
- GCG (glucagon): PMID 21652029, 21835486, 21835486, 22987488, 21251178, 24798557
- HBB (hemoglobin subunit beta): PMID 24843740, 24721942, 23602502, 24843581, 24843385, 24338736
- HLP (hyperkeratosis lenticularis perstans): PMID 20523106, 22210483, 23307347, 23139378, 21327909, 22451699
- INS (insulin): PMID 22268393, 24721942, 24465043, 20305340, 22086006, 21548456
- KCNJ11 (potassium inwardly rectifying channel subfamily J member 11): PMID 22089636, 20598356, 20598356, 22083559, 22083559, 22083559
- NFKBIL1 (NFKB inhibitor like 1): PMID 21782017, 21782017, 23625433, 23307347, 23139378, 21327909
- SLC52A2 (solute carrier family 52 member 2): PMID 21827215, 23807564, 23807564, 23807564, 23807564, 22830982
